Gene list: Neural crest differentiation
Species: Homo sapiens
Database: Harmonizome dataset WikiPathways Pathways 2024
Link: https://www.wikipathways.org/pathways/WP2064.html
Set type: pathway
Association: protein-pathway associations from curated pathways
Measurement: association by literature curation

Genes (101):
ASCL1, AXIN1, AXIN2, BMP4, BMP7, CDH1, CDH2, CDH6, CDH7, COL11A2, COL2A1, CTBP2, CTNNB1, DCT, DLL1, DLL3, DLL4, DLX5, DMBX1, DVL1, DVL2, DVL3, ETS1, FGF19, FGF2,
FGF8, FGFR1, FGFR2, FGFR3, FOXD3, FZD3, GBX2, GFAP, GJB1, GSK3B, HAND1, HDAC1, HDAC10, HDAC11, HDAC2, HDAC3, HDAC4, HDAC5, HDAC6, HDAC7, HDAC8, HDAC9, HES1, HES5, HEY2,
HOXA1, HOXB1, ID1, ISL1, ITGB1, LHX1, LHX2, LHX5, MBP, MIA, MITF, MPZ, MSX1, MSX2, MYB, MYC, NEUROG1, NFKB1, NFKB2, NOTCH1, NOTCH2, NOTCH3, NOTCH4, OLIG1, OLIG2,
OLIG3, PAX3, PAX7, PHOX2B, PMP22, PRTG, RBPJ, RHOB, SMAD1, SNAI1, SNAI2, SOX10, SOX5, SOX9, TBX6, TCF4, TCF7L1, TFAP2A, TFAP2B, TLX2, TWIST1, WNT1, WNT3A, WNT8A, ZIC1,
ZIC5
